Organism: Homo sapiens
Source: Harmonizome dataset DGIdb Drug Targets 2026
Set type: drug
Association: protein-drug associations by data aggregation and curation
Measurement: association by data aggregation

Genes (93):
HSF1, NR2F2, EEF2, RPS15, RPS14, RPL10A, RPS18, RPL14, RPL15, RPS16, RPS17, RPS10, RPS11, RPS12, RPS13, RPL36A, RPL41, RPS15A, RPLP0, RPL17, RPL11, RPL29, RPL28, RPL24, RPL27,
RPL26, RPL21, RPL23, RPL22, RPS8, RPS9, RPL18, RPL19, FAU, RPS27A, RPS4X, RPS7, RPS5, RPS3, RPLP1, RPL13A, RPL12, RPS29, RPL8, RPL9, RPL6, RPL37A, RPL4, RPL5, RPL3,
RPS28, RPS21, RPL18A, RPL7A, RPS4Y1, RPS26, RPS24, RPS25, RPS23, RPS20, RPL7, RPL27A, RPL23A, RPL30, RPL32, RPL35, RPL34, RPL36, RPL39, RPL38, RPS3A, RPL35A, RPL37, RPL31, RPS6,
RPL10, RPS2, RPL13, RPS27, FKBP1A, RPS19, HIF1A, RPSA, RORC, PPARD, HSP90AA1, NR3C1, GLP1R, SMAD3, ATAD5, IDH1, NFE2L2, AR

Set: CYCLOHEXIMIDE
A piperidine antibiotic that has formula C15H23NO4. (Chemical Entities of Biological Interest Ontology, CHEBI_27641)
Link: https://dgidb.org/results?searchType=drug&searchTerms=CYCLOHEXIMIDE
